Cell type: transitional Dendritic Cell (tDC), blood pelvis
Species: Homo sapiens
Database: Human Reference Atlas ASCT+B tables
Located in: Blood
Organ: blood pelvis
References: https://doi.org/10.1182/blood-2004-02-0769

Gene markers (3):
- AXL (AXL receptor tyrosine kinase)
- CD22 (CD22 molecule)
- SIGLEC6 (sialic acid binding Ig like lectin 6)

Protein markers (10):
- AXL+
- CD11c-/+
- CD123+
- CD14-
- CD16-
- CD19-
- CD3-
- CD56-
- HLA-DR+
- Siglec6+
